BRICHOS domain containing (BRICD)
Homo sapiens, HGNC gene groups

The BRICHOS family consists of a variety of proteins linked to major diseases, each containing a 100 amino acid BRICHOS domain that is thought to have a chaperone function. References: PMID:19747390, PMID:36699367.

Identifier: HGNC group 457

Members (11):
BRICD5, CNMD, GKN1, GKN2, GKN3P, ITM2A, ITM2B, ITM2C, OAF, SFTPC, TNMD
